Term: pancreatic islet cancer cell
Species: Homo sapiens
Database: TISSUES (Jensen lab), knowledge channel; confidence from 1 to 5
Identifier: BTO:0000566
Child terms with annotated genes: gastrinoma cell (1)
Aspect: BrendaTissueOBO

Genes annotated directly (1):
- AGTRAP (angiotensin II receptor associated protein): confidence 4, UniProtKB-RC
